Organism: Homo sapiens
Source: Harmonizome dataset GO Molecular Function Annotations
Set type: molecular function
Association: gene-molecular function associations from curated gene annotations
Measurement: association by literature curation

Genes (13):
- M6PR (mannose-6-phosphate receptor, cation dependent)
- PPBP (pro-platelet basic protein)
- SLC2A1 (solute carrier family 2 member 1)
- SLC2A14 (solute carrier family 2 member 14)
- SLC2A2 (solute carrier family 2 member 2)
- SLC2A3 (solute carrier family 2 member 3)
- SLC2A4 (solute carrier family 2 member 4)
- SLC2A5 (solute carrier family 2 member 5)
- SLC2A6 (solute carrier family 2 member 6)
- SLC2A8 (solute carrier family 2 member 8)
- SLC2A9 (solute carrier family 2 member 9)
- SLC5A1 (solute carrier family 5 member 1)
- SLC5A2 (solute carrier family 5 member 2)

Gene set: hexose transmembrane transporter activity
Catalysis of the transfer of a hexose sugar, a monosaccharide with 6 carbon atoms, from one side of a membrane to the other. (Gene Ontology, GO_0015149)
Link: http://amigo.geneontology.org/amigo/term/GO:0015149
